Organism: Mus musculus
Source: Alliance of Genome Resources disease annotations
Evidence codes: IEA electronic annotation

Associated genes (1):
- Specc1l (sperm antigen with calponin homology and coiled-coil domains 1-like): implicated via orthology, IEA based on SPECC1L (Hsa)

Disease: oblique facial clefting 1
An orofacial cleft characterized by a congenital unilateral or bilateral oculo-facial defect beginning at the upper lip lateral to the Cupid's bow, then running lateral to the nasal wing, ending at the the lower eyelid lateral to the inferior punctum that has material basis in heterozygous mutation in the SPECC1L gene on chromosome 22q11.23.
Identifier: DOID:0111706
Synonyms: OBLFC1; oblique facial clefts; Oculomaxillofacial Dysostosis; oculomaxillofacial dysplasia with oblique facial clefts; Richieri Costa Gorlin syndrome; Tessier number 4 facial cleft
Parent terms: is a orofacial cleft; is a autosomal dominant disease; is a Crouzon syndrome; is a Maxillofacial Abnormalities; is a Eye Abnormalities
